Organism: Synechococcus elongatus PCC 7942
Source: iModulonDB, dataset elprecise300
Method: independent component analysis of an RNA expression compendium
Expression variance explained: 0.76%

Member genes:
- Synpcc7942_0092
- Synpcc7942_0162
- Synpcc7942_0163
- Synpcc7942_0318
- Synpcc7942_0443
- Synpcc7942_0444
- Synpcc7942_0515
- Synpcc7942_0516
- Synpcc7942_0527
- Synpcc7942_0528
- Synpcc7942_0531
- Synpcc7942_0918
- Synpcc7942_0961
- Synpcc7942_1193
- Synpcc7942_1217
- Synpcc7942_1338
- Synpcc7942_1368
- Synpcc7942_1606
- Synpcc7942_1626
- Synpcc7942_1693
- Synpcc7942_1895
- Synpcc7942_2026
- Synpcc7942_2126
- Synpcc7942_2241
- Synpcc7942_2294
- Synpcc7942_2295
- Synpcc7942_2311
- Synpcc7942_2338
- Synpcc7942_2589
- Synpcc7942_B2618

iModulon: Membrane Biogenesis iModulon
Category: uncharacterized
